Set: TG(18:1(9Z)/18:3(9Z,12Z,15Z)/24:1(15Z))
Species: Homo sapiens
Database: Harmonizome dataset HMDB Metabolites of Enzymes
Link: http://www.hmdb.ca/metabolites/HMDB50165
Set type: metabolite
Association: protein-metabolite associations by manual literature curation
Measurement: association by literature curation

Genes (34):
- APOA1 (apolipoprotein A1)
- APOA4 (apolipoprotein A4)
- APOA5 (apolipoprotein A5)
- APOB (apolipoprotein B)
- APOC3 (apolipoprotein C3)
- APOE (apolipoprotein E)
- CD36 (CD36 molecule (CD36 blood group))
- CEL (carboxyl ester lipase)
- CES1 (carboxylesterase 1)
- CETP (cholesteryl ester transfer protein)
- CPT1A (carnitine palmitoyltransferase 1A)
- CPT1B (carnitine palmitoyltransferase 1B)
- CPT2 (carnitine palmitoyltransferase 2)
- DGAT1 (diacylglycerol O-acyltransferase 1)
- DGAT2 (diacylglycerol O-acyltransferase 2)
- LIPA (lipase A, lysosomal acid type)
- LIPC (lipase C, hepatic type)
- LIPE (lipase E, hormone sensitive type)
- LIPF (lipase F, gastric type)
- LIPG (lipase G, endothelial type)
- LPL (lipoprotein lipase)
- MGLL (monoglyceride lipase)
- MOGAT1 (monoacylglycerol O-acyltransferase 1)
- MOGAT2 (monoacylglycerol O-acyltransferase 2)
- MOGAT3 (monoacylglycerol O-acyltransferase 3)
- MTTP (microsomal triglyceride transfer protein)
- P4HB (prolyl 4-hydroxylase subunit beta)
- PLB1 (phospholipase B1)
- PNLIP (pancreatic lipase)
- PNLIPRP1 (pancreatic lipase related protein 1)
- PNLIPRP2 (pancreatic lipase related protein 2 (gene/pseudogene))
- PNPLA3 (patatin like domain 3, 1-acylglycerol-3-phosphate O-acyltransferase)
- PNPLA4 (patatin like domain 4, phospholipase and triacylglycerol lipase)
- SLC27A1 (solute carrier family 27 member 1)
